# ZNF292 (zinc finger protein 292)

Organism: Homo sapiens
Source: ChEA3 tissue library, lung
Content: genes co-expressed with the factor in samples of this tissue

Co-expressed genes (300):
ZNF644, ATF7IP, HELZ, ATAD2B, XRN1, ANKRD12, LATS1, PHIP, SETX, PHF3, CENPC, ATRX, CEP350, BRWD1, SETD2, KDM5A, RAPGEF6, LNPEP, CNTRL, DENND1B, TUT4, GCC2, ZNF407, KMT2C, KMT2E,
ARID4B, ANKRD44, BAZ2B, SYNRG, LYST, AKAP9, ANKRD36, ASH1L, ZNF460, MORC3, N4BP2L2, SPG11, ANKRD36B, SCAPER, ZNF451, RESF1, SCAF11, JMJD1C, RASA2, SP4, CBLB, SMCHD1, TET2, ATM, KLF12,
ZNF800, CHD9, MDM4, ZNF708, RC3H1, PARP8, PTPN4, UBR2, LAX1, ZNF91, BPTF, ARAP2, MYCBP2, BLTP1, TUT7, WDR7, DMTF1, CEP85L, INO80D, PHC3, CLEC2D, IKZF3, CCDC186, MAP3K1, GVINP1,
SMG1P1, ANKRD26, ARHGAP15, ZNF678, HERC1, ERCC6L2, CCDC66, UBR1, DOP1A, KDM4C, PDS5B, ZNF236, PPP1R12A, VCPIP1, TNRC6B, NIPBL, LCOR, VPS13B, SLFN12L, LTN1, NCOA2, CAMK4, EPC1, FRYL, ZNF33A,
ZBED6, KIAA0825, CHD6, ITGA4, KANSL1, RICTOR, ATXN1, PNISR, PTPRC, GPR22, BTAF1, SP100, RP11-1023L17.1, CHD2, ZBP1, UTRN, FHIP2A, IKZF2, ZMYM2, PDE3B, NKTR, ITSN2, TRAF5, KAT6B, ELK4,
VPS13C, STK17B, MGA, INPP4B, BRD10, SHPRH, TULP4, FBXW7, DOCK10, USF3, ZBTB37, BCL11B, PRDM2, CCNT2, MBD5, OFD1, RLF, DNAJB14, KMT2A, RP11-705C15.2, BIRC6, INPP5D, KDM6A, FAM120B, MON2,
BCLAF1, SUPT20H, AC013264.1, USP34, LRIG2, ZNF441, ALMS1, TAS2R18P, STK4, ZNF107, IKZF1, PCM1, HYCC2, BDP1, UBN2, TRPM7, ZFX, SCML4, ZNF782, CRLF3, SP3, NOTCH2NLA, PYHIN1, CCND2, RIF1,
PTPN22, NLRC3, ZNF654, EMSY, RP11-157K17.5, EMB, ACAP1, TRAF3IP3, MGAT4A, THEMIS, SP140, RP11-274B21.1, WAPL, PDE7A, PCNX1, USP15, HMBOX1, BRAF, SMG1, ZNF141, ZNF160, GIMAP2, ELF2, HIVEP1, KLHL28,
RNF19A, CD2, PPP2R5C, DMXL1, KRT18P31, SLAMF6, KLHL24, SMG1P4, ZNF254, SLC60A2, SOS1, AC092881.1, PBRM1, COG5, KRIT1, SENP6, CD96, ANKAR, SF3B1, MTRNR2L11, GIT2, GPR174, TMEM14EP, ZNF737, RP11-474L11.5,
SMC5, NSD3, PTPN7, UBE3A, TRANK1, LDLRAD4, NPAT, ZNF43, SENP7, ATXN7, SIDT1, S100PBP, STAT4, ACAP2, CPLANE1, AGO3, GPR52, NBEAL1, KDM7A, MAP3K2, TNRC6C, MTRNR2L1, RCSD1, ASCC3, N4BP2,
CREB1, ITPR2, TMEM131L, LRBA, LCK, PRR14L, NBPF19, DENND2D, PATJ, AC159540.14, SEC24B, ARID1B, SMG1P3, SPATA13, RBL2, ABCD2, MTRNR2L12, PAPOLG, GOLGB1, LRRC37A4P, TRAPPC8, ANKHD1, NCOR1, DOCK8, MTR,
KLRC4-KLRK1, ZKSCAN8, MYSM1, NELL2, ELMO1, IL16, SCAF8, PSTPIP1, ZNF84, DEF6, MTRNR2L10, MED23, RP11-16E23.4, PSMD10P1, CEP135, ZNF808, NFATC2, PDCD4, TET1, NLRC5, TRBC2, SON, TRAC, ATF2, RP11-1264N5.1
